Set: oligodendrocyte differentiation (GO:0048709)
Species: Danio rerio
Database: FishEnrichr library GO Biological Process 2018
Set type: genes annotated to a Gene Ontology biological process

Genes (32):
hdac1, notch3, prdm8, sox8b, foxa2, sox9a, shha, leo1, fgf8a, fzd8a, gna13b, nkx2, enpp2, sox10, hmgcs1, adgrg1, prdm8b, sox8a, gna12a, sox9b, si:dkeyp-41f9, slc16a2, olig1, gna13a, fgf3,
cdc73, fgf16, pes1, smo, olig2, fgf19, ihhb
